Organism: Homo sapiens
Source: Harmonizome dataset GO Biological Process Annotations
Set type: biological process
Association: gene-biological process associations from curated gene annotations
Measurement: association by literature curation

Genes (11):
- ERI1 (exoribonuclease 1)
- RCL1 (RNA terminal phosphate cyclase like 1)
- RPSA (ribosomal protein SA)
- UTP20 (UTP20 small subunit processome component)
- BOP1 (BOP1 ribosomal biogenesis factor)
- EXOSC2 (exosome component 2)
- ERI3 (ERI1 exoribonuclease family member 3)
- EXOSC3 (exosome component 3)
- NOL9 (nucleolar protein 9)
- RPS21 (ribosomal protein S21)
- NOP14 (NOP14 nucleolar protein)

Gene set: cleavage involved in rrna processing
Any phosphodiester bond hydrolysis involved in the conversion of a primary ribosomal RNA (rRNA) transcript into a mature rRNA molecule. (Gene Ontology, GO_0000469)
Link: http://amigo.geneontology.org/amigo/term/GO:0000469
